ZNF773 (zinc finger protein 773)
Homo sapiens, ChEA3 tissue library, hematopoietic

Content: genes co-expressed with the factor in samples of this tissue

Co-expressed genes (300):
DENND2A PLPP2 CA5A SAMD5 MOGAT3 CHST6 GLB1L3 SSTR2 TSPAN10 AP4S1 PDE4C FER1L4 RP11-286N22.8 RP4-657M3.2 SNRPFP3 HAP1 DRAXIN WTIP SULT2A1 KSR2 GTF2IRD2 GHR TLCD2 PCDHB1 ZBTB8B
AC092170.1 ZNF843 CXorf66 MAS1 GGT6 TMEM130 SCRG1 RIMS2 AF146191.8 Z97634.3 SLC1A6 TCF23 ADAM29 SLC28A2 FBXO27 MOBP MYO15A CHRNA9 HAMP P2RX5-TAX1BP3 HMGB1P39 ARHGEF4 TACC2 RP11-97F8.1 GALR1
OFD1P2Y TFAP4 PLA2G4C ZNF793 PRKN VSTM4 C3orf70 USHBP1 NPFFR1 HES2 IZUMO2 C2orf92 GTF2IRD1 SLC29A4 CATSPERG AC110926.4 FITM2 DACT3 KCTD19 EFCAB12 DNAL1 ABCB5 ZNF713 PRR27 DENND2C
PGBD5 AC073065.3 MYH7B ZNF382 HCAR1 ZNF774 NMNAT1 RSPH10B2 PTGR2 ADGRF1 ONECUT3 ASB18 RP1-296G17.3 PRSS27 KCNJ5 C4orf36 YWHAEP2 RP11-484L7.1 DAPK2 CFAP74 CTRC SVOP FBXO48 FUT2 PLXDC1
CTB-147N14.7 AC009947.2 AC137527.2 RP11-153F5.2 LGI1 GALNT16 RP11-468N14.7 AGPAT5P1 AP000351.4 AC007557.5 CCDC40 GU182354.3 AC006335.10 RP11-564H18.1 RP1-34L19.1 CT47A6 FXYD6P3 RP11-529J17.5 RP11-627K11.5 AC063956.1 AC063956.2 RP11-17E15.1 IGHVII-62-1 AC087651.1 TSPY21P
AC005042.1 AC006499.9 AC007322.5 AC008622.1 AC008641.1 AC011380.1 AC012363.1 AC016734.1 AC018902.1 AC022210.1 AC026449.1 AC055866.1 AC069499.1 AC073130.2 AC091304.1 AC098784.1 AC104581.1 AC105009.1 AC126407.1 AL049872.1 AL138751.1 AL158839.1 AL356135.1 AP001888.1 CR759815.1
CR847794.1 CT476828.15 CT476828.7 CT476828.8 CTD-2031P19.4 GU182354.5 GU182358.3 HCG19P IGHD1-1 IGHD1-14 IGHD1-20 IGHD1-26 IGHD1-7 IGHD1OR15-1A IGHD1OR15-1B IGHD2-21 IGHD4-11 IGHD4-17 IGHD4-23 IGHD4-4 IGHD4OR15-4A IGHD4OR15-4B IGHD5-12 IGHD5-18 IGHD5-24
IGHD5-5 IGHD5OR15-5A IGHD5OR15-5B IGHD6-13 IGHD6-19 IGHD6-25 IGHD6-6 IGHD7-27 IGHV1OR16-2 IGHVIII-22-2 KRT18P53 NMTRS-TGA3-1 RP1-66C13.2 RP11-145M9.2 RP11-157B13.10 RP11-23E10.5 RP11-324E6.8 RP11-395E19.5 RP11-432M8.4 RP11-435I10.6 RP11-467N20.8 RP11-552E4.4 RP6-166C19.17 RP6-166C19.18 RP6-166C19.20
RP6-166C19.23 RPL41P5 TRBD1 TRDD1 TRDD2 TRDD3 TSPY16P USP9YP22 USP9YP24 WI2-1043J20.1 GS1-388B5.8 CH17-184J24.5 RP1-37N7.7 RP1-202I21.3 RP11-483E23.12 RP11-536P16.11 CH17-223I5.7 AC087499.8 TRAPPC2P9 RP11-507A3.1 RP13-177J6.1 RP13-177J6.2 CTD-2057D4.2 CYP3A137P RP11-105L10.1
CTD-2579N5.4 AC010154.2 ELOCP13 RP5-1193P9.2 RP11-485B17.12 MGAT4C RP11-790L1.3 TSPY18P TSPY19P RP11-42I10.3 KRTAP9-11P DUX4L12 KRTAP5-14P SLC25A1P2 RP4-608O15.3 AL135842.1 RP6-166C19.12 RP6-166C19.13 RP6-166C19.15 RP6-166C19.16 RP6-166C19.19 RP6-166C19.21 RP11-1236K1.11 RP11-492L8.1 KSR1P1
PRAMEF28P RPS27AP14 ELOCP10 ELOCP34 RP5-1014O16.9 ELOCP5 ELOCP4 CPT1C RP11-167H9.1 RP11-932O9.3 RP11-568A7.1 RP1-107N3.2 REXO1L4P RP1-232L24.5 GEMIN6 RP11-373F14.2 MAPT RP11-726G23.8 RP11-160K17.1 GU182353.5 RP5-901A4.5 RP11-75A5.1 RP11-80F22.16 RP11-657G5.2 RP11-144A16.4
PLA2G12AP2 USP9YP8 RP1-138A5.2 GU182355.5 OR9G2P ELOCP17 RP1-209B9.2 RP11-1437A8.7 RP11-23E10.7 CTD-2194M22.1 RP11-700E23.3 LASP1NB RBM22P7 RP11-450H5.4 RP11-521D12.4 RP11-475F14.1 AC004386.3 RP3-393B19.1 LRRC74B GU182352.6 CTC-457E21.7 RP11-468N14.8 RP11-148O7.2 RP4-667H12.4 ZFP14
